Set: TG(24:0/20:2n6/18:1(9Z))
Species: Homo sapiens
Database: Harmonizome dataset HMDB Metabolites of Enzymes
Link: http://www.hmdb.ca/metabolites/HMDB47417
Set type: metabolite
Association: protein-metabolite associations by manual literature curation
Measurement: association by literature curation

Genes (34):
- APOA1 (apolipoprotein A1)
- APOA4 (apolipoprotein A4)
- APOA5 (apolipoprotein A5)
- APOB (apolipoprotein B)
- APOC3 (apolipoprotein C3)
- APOE (apolipoprotein E)
- CD36 (CD36 molecule (CD36 blood group))
- CEL (carboxyl ester lipase)
- CES1 (carboxylesterase 1)
- CETP (cholesteryl ester transfer protein)
- CPT1A (carnitine palmitoyltransferase 1A)
- CPT1B (carnitine palmitoyltransferase 1B)
- CPT2 (carnitine palmitoyltransferase 2)
- DGAT1 (diacylglycerol O-acyltransferase 1)
- DGAT2 (diacylglycerol O-acyltransferase 2)
- LIPA (lipase A, lysosomal acid type)
- LIPC (lipase C, hepatic type)
- LIPE (lipase E, hormone sensitive type)
- LIPF (lipase F, gastric type)
- LIPG (lipase G, endothelial type)
- LPL (lipoprotein lipase)
- MGLL (monoglyceride lipase)
- MOGAT1 (monoacylglycerol O-acyltransferase 1)
- MOGAT2 (monoacylglycerol O-acyltransferase 2)
- MOGAT3 (monoacylglycerol O-acyltransferase 3)
- MTTP (microsomal triglyceride transfer protein)
- P4HB (prolyl 4-hydroxylase subunit beta)
- PLB1 (phospholipase B1)
- PNLIP (pancreatic lipase)
- PNLIPRP1 (pancreatic lipase related protein 1)
- PNLIPRP2 (pancreatic lipase related protein 2 (gene/pseudogene))
- PNPLA3 (patatin like domain 3, 1-acylglycerol-3-phosphate O-acyltransferase)
- PNPLA4 (patatin like domain 4, phospholipase and triacylglycerol lipase)
- SLC27A1 (solute carrier family 27 member 1)
